pancreatic bud
Danio rerio, FishEnrichr library Anatomy GeneRIF Predicted zscore

Set type: genes predicted for the term from their co-expression with genes already linked to it

Genes (44):
- adgrg6 (adhesion G protein-coupled receptor G6)
- and1 (actinodin1)
- and2 (actinodin2)
- angptl2b (angiopoietin like 2b)
- angptl6 (angiopoietin like 6)
- bhmt (betaine--homocysteine S-methyltransferase)
- bmp2a (bone morphogenetic protein 2a)
- boc (BOC cell adhesion associated, oncogene regulated)
- cdo1 (cysteine dioxygenase, type I)
- cdon (cell adhesion associated, oncogene regulated)
- col4a5 (collagen type IV alpha 5 chain)
- col4a6 (collagen, type IV, alpha 6)
- crabp2a (cellular retinoic acid binding protein 2, a)
- cyp26b1 (cytochrome P450 family 26 subfamily B member 1)
- dlx3b (distal-less homeobox 3b)
- dlx5a (distal-less homeobox 5a)
- enc3 (ectodermal-neural cortex 3)
- fgf10b (fibroblast growth factor 10b)
- fgfr2 (fibroblast growth factor receptor 2)
- gfi1aa (growth factor independent 1A transcription repressor a)
- gli2a (GLI family zinc finger 2a)
- gpx4a (glutathione peroxidase 4a)
- hmcn2 (hemicentin 2)
- ihha (Indian hedgehog signaling molecule a)
- isl2a (ISL LIM homeobox 2a)
- itga8 (integrin subunit alpha 8)
- jag1b (jagged canonical Notch ligand 1b)
- kremen1 (kringle containing transmembrane protein 1)
- lrp5 (low density lipoprotein receptor-related protein 5)
- lum (lumican)
- mdka (midkine a)
- met (MET proto-oncogene, receptor tyrosine kinase)
- mmp2 (matrix metallopeptidase 2)
- net1 (neuroepithelial cell transforming 1)
- neurog1 (neurogenin 1)
- notch3 (notch receptor 3)
- otol1a (otolin 1a)
- ptch2 (patched 2)
- sox21a (SRY-box transcription factor 21a)
- sparc (secreted protein, acidic, cysteine-rich (osteonectin))
- tmc2a (transmembrane channel-like 2a)
- wls (Wnt ligand secretion mediator)
- wnt5b (wingless-type MMTV integration site family, member 5b)
- yap1 (Yes1 associated transcriptional regulator)
